# T3SS iModulon

Organism: Bradyrhizobium diazoefficiens USDA 110
Source: iModulonDB, dataset modulome
Method: independent component analysis of an RNA expression compendium
Expression variance explained: 3.64%

Member genes:
- bll6634
- blr2078
- blr1815
- blr1816
- bll1877
- bll2065
- bsl2064
- blr1814
- blr4581
- blr1819
- blr1812
- blr1813
- bll1804
- bll1801
- bll1843
- blr2140
- bll2012
- bll2066
- bll2019
- blr1806
- bll1846
- bsl1845
- bll2047
- blr1854
- blr2077
- blr1785
- bll2021
- blr1649
- bll2017
- bll2049
- bsr1831
- bll1844
- blr1704
- blr7070
- bll4544
- blr1847
- bll2045
- bll2046
- bll2018
- bsl2048
- bll7946
- bsl1651
- bll4545
- blr6493
- bll2460

Regulator: T3SS
Function: T3SS system
Category: Structural components
